Organism: Mus musculus
Source: miEAA, miRWalk GO mature

microRNAs (27):
- mmu-miR-17-5p
- mmu-miR-34b-5p
- mmu-miR-7b-5p
- mmu-miR-30a-5p
- mmu-miR-96-5p
- mmu-miR-26a-5p
- mmu-miR-124-3p
- mmu-miR-665-3p
- mmu-miR-301b-3p
- mmu-miR-136-5p
- mmu-let-7b-5p
- mmu-miR-297a-5p
- mmu-miR-324-3p
- mmu-miR-223-3p
- mmu-miR-758-3p
- mmu-miR-362-5p
- mmu-miR-181a-5p
- mmu-miR-340-5p
- mmu-miR-9-5p
- mmu-miR-19b-3p
- mmu-miR-15a-5p
- mmu-miR-30e-5p
- mmu-miR-451a
- mmu-miR-190a-5p
- mmu-miR-149-5p
- mmu-miR-541-5p
- mmu-miR-24-3p

microRNA set: GO0005215 transporter activity
